Organism: Drosophila melanogaster
Source: Gene Ontology annotations
Aspect: biological process
Evidence codes: IGI genetic interaction; IMP mutant phenotype

Genes annotated directly (2):
- CaMKII (Calcium/calmodulin-dependent protein kinase II): involved in, IGI with Oamb PMID:19262750
- Oamb (Octopamine receptor in mushroom bodies): involved in, IMP PMID:19262750

Further genes annotated to more specific terms (1):
- Acp26Aa (Accessory gland protein 26Aa)

GO term: regulation of ovulation
Any process that modulates the frequency, rate or extent of ovulation, the release of a mature ovum/oocyte from an ovary.
Identifier: GO:0060278
Parent terms: is a regulation of multicellular organismal process; is a regulation of reproductive process
Regulates: regulates ovulation
Child terms with annotated genes: positive regulation of ovulation (2)
